Factor: dpl-1 (Transcription factor dpl-1) (part 2 of 3)
Species: Caenorhabditis elegans
Database: GTRD 18.06
Method: at least one ChIP-seq meta-cluster of the factor in the promoter, -1000 to +100 bp from the transcription start site

Bound genes, continued:
F26A3.7, F26D11.1, F26D11.12, F26D11.13, F26D11.16, F26E4.14, F26E4.16, F26E4.3, F26E4.4, F26F12.11, F26F12.15, F26F12.3, F26F2.7, F26F4.14, F26F4.8, F26F4.9, F26G1.1, F26G5.1, F26H11.4, F26H9.5, F27C1.17, F27C1.2, F27D4.4, F27D4.7, F27D9.9,
F27E11.6, F27E11.t1, F28B12.1, F28C1.1, F28C1.12, F28C10.3, F28C6.11, F28D1.13, F28F5.t1, F28F8.11, F28F8.12, F28F8.7, F28F8.9, F28F8.t2, F28F8.t3, F28F8.t4, F28H6.4, F28H6.7, F28H6.8, F28H6.9, F28H6.t1, F28H6.t2, F28H6.t3, F29A7.3, F29A7.4,
F29A7.6, F29B9.11, F29C4.12, F29C4.9, F29C4.t1, F29D10.6, F29D10.7, F29G9.10, F29G9.11, F30A10.9, F30F8.1, F30F8.10, F30H5.4, F31B12.3, F31B12.6, F31B12.t1, F31D4.2, F31E3.10, F31E8.4, F31F6.3, F31F7.1, F31F7.5, F31F7.6, F32A11.1, F32A11.5,
F32B4.t1, F32B5.9, F32B6.14, F32D1.3, F32D1.7, F32D8.12, F32D8.13, F32D8.14, F32D8.5, F32E10.10, F32H2.10, F33A8.11, F33C8.7, F33C8.9, F33D11.15, F33D11.t2, F33G12.7, F33G12.t1, F33H12.1, F33H2.2, F33H2.3, F33H2.6, F34D10.3, F35A5.8, F35C11.11,
F35C11.5, F35C5.1, F35C8.8, F35C8.9, F35D11.12, F35D11.4, F35F10.1, F35G12.7, F35G2.3, F35H8.10, F35H8.t1, F36A2.7, F36A2.9, F36D3.1, F36D4.10, F36D4.4, F36D4.5, F36D4.t2, F36H1.13, F36H1.14, F36H1.17, F37A4.1, F37A4.2, F37A8.1, F37A8.7,
F37B4.10, F37C4.5, F37D6.3, F37F2.2, F37F2.4, F37H8.6, F38A1.8, F38A5.2, F38B7.13, F38B7.15, F38B7.16, F38B7.3, F38E1.6, F38E11.10, F38E11.14, F38E11.25, F38E11.9, F38E9.8, F38G1.5, F38G1.t1, F38G1.t2, F38H4.15, F38H4.16, F39B1.4, F39B1.t2,
F39B2.14, F39B2.3, F39G3.3, F39H11.1, F39H2.3, F40B5.2, F40D4.17, F40F11.3, F40F11.5, F40F12.9, F40F4.7, F40F8.11, F40F9.14, F40F9.15, F40G12.11, F40H6.2, F41A4.3, F41A4.t1, F41B5.1, F41D3.16, F41D9.15, F41D9.t1, F41D9.t2, F41D9.t3, F41H10.3,
F41H10.4, F42A10.12, F42A10.5, F42A10.t1, F42A10.t2, F42A9.8, F42C5.12, F42C5.4, F42D1.t1, F42G10.4, F42G10.t1, F42G2.10, F42G2.9, F42G2.t1, F42G4.9, F42G8.16, F42H10.14, F42H10.2, F42H10.6, F43C11.14, F43C11.6, F43C9.t1, F43D2.2, F43D2.9, F43E2.1,
F43G6.10, F43G6.16, F43G6.3, F43G6.8, F43H9.3, F44A2.10, F44A2.13, F44A2.t1, F44B9.11, F44B9.8, F44E2.10, F44E2.3, F44E2.7, F44E2.8, F44E2.9, F44E5.10, F44E5.13, F44E5.14, F44E5.4, F44E5.5, F44E5.6, F44E5.7, F44E7.13, F44E7.17, F44E7.4,
F44E7.5, F44E7.9, F44G4.3, F45B8.9, F45E12.5, F45E4.6, F45F2.10, F46B6.15, F46B6.6, F46C5.9, F46E10.14, F46E10.15, F46F2.12, F46G11.19, F46G11.t1, F46G11.t2, F46H5.2, F46H5.3, F47B10.12, F47B7.10, F47B7.2, F47B8.3, F47D12.9, F47E1.13, F47E1.t1,
F47F6.13, F47F6.15, F47G4.13, F47G4.9, F47G6.t1, F47G9.6, F48A11.4, F48B9.8, F48C1.12, F48C1.6, F48E8.8, F48F7.6, F48G7.4, F49B2.8, F49C12.12, F49C12.9, F49C5.14, F49C5.15, F49C5.t2, F49C5.t4, F49D11.12, F49D11.t1, F49D11.t2, F49E2.5, F49E2.t1,
F52B11.5, F52C12.2, F52C6.12, F52C6.13, F52C9.10, F52C9.t1, F52D10.12, F52D10.7, F52D2.12, F52E10.7, F52E10.8, F52E10.t5, F52H2.10, F52H2.14, F52H2.5, F52H2.t1, F52H2.t2, F53A2.9, F53B3.10, F53B3.11, F53B3.8, F53C11.4, F53C11.5, F53C3.6, F53E10.1,
F53E10.6, F53F10.7, F53F4.12, F53F8.10, F53F8.5, F53F8.t1, F53G12.12, F53G12.16, F53H1.3, F53H1.4, F53H2.3, F53H4.4, F53H4.6, F54A3.10, F54A3.6, F54B11.5, F54C4.4, F54C9.12, F54C9.14, F54C9.16, F54C9.17, F54C9.9, F54D10.5, F54D10.7, F54D11.3,
F54D11.4, F54D12.13, F54D12.18, F54D5.22, F54D5.5, F54D5.7, F54D5.9, F54D8.6, F54D8.7, F54D8.8, F54E12.2, F54E4.10, F54E4.6, F54E7.10, F54E7.11, F54F11.6, F54F2.13, F54F7.13, F54F7.t1, F54F7.t2, F54G2.1, F54G2.2, F54H12.9, F54H5.10, F55A11.1,
F55A11.10, F55A11.11, F55A11.4, F55A12.11, F55A12.15, F55A12.16, F55A12.5, F55A3.7, F55C10.8, F55D12.1, F55D12.5, F55F10.1, F55F3.6, F55F3.8, F55F3.t1, F55F3.t2, F55F8.3, F55G1.6, F55G7.1, F55G7.6, F55G7.t2, F55H12.7, F56A12.8, F56A8.10, F56A8.3,
F56A8.9, F56B3.11, F56B3.3, F56C11.3, F56C3.t1, F56C9.10, F56C9.3, F56C9.6, F56D12.10, F56D12.11, F56D2.2, F56D5.4, F56F10.2, F56F11.4, F56F3.10, F56F3.11, F56F3.t1, F56F4.10, F56F4.11, F56F4.t2, F56G4.6, F56H9.2, F57A10.2, F57A10.4, F57A8.1,
F57A8.9, F57B10.17, F57B9.1, F57C2.5, F57C9.4, F57F5.t1, F57G12.1, F57G12.6, F58A3.6, F58A4.2, F58A4.6, F58B3.6, F58D5.t1, F58F12.1, F58G1.11, F58G1.12, F58G1.2, F58G11.8, F58H1.3, F58H1.6, F59A2.5, F59A3.14, F59A3.7, F59A6.11, F59A7.8,
F59B1.8, F59B10.6, F59B10.7, F59C12.10, F59C12.11, F59C12.7, F59C12.9, F59C12.t1, F59C12.t2, F59C12.t3, F59C6.15, F59C6.16, F59C6.18, F59C6.19, F59D12.13, F59D12.5, F59E12.14, F59F5.9, fahd-1, famh-136, fan-1, far-4, farl-11, fars-1, fars-3,
fat-3, fau-1, fbp-1, fbxa-10, fbxa-106, fbxa-11, fbxa-111, fbxa-128, fbxa-13, fbxa-141, fbxa-145, fbxa-146, fbxa-150, fbxa-152, fbxa-153, fbxa-167, fbxa-184, fbxa-215, fbxa-218, fbxa-26, fbxa-3, fbxa-34, fbxa-37, fbxa-39, fbxa-4,
fbxa-42, fbxa-43, fbxa-63, fbxa-64, fbxa-65, fbxa-66, fbxa-67, fbxa-76, fbxa-77, fbxa-90, fbxb-58, fbxb-69, fbxb-72, fbxb-85, fbxb-88, fbxb-97, fbxc-14, fbxc-19, fbxc-23, fbxc-33, fbxc-39, fbxc-41, fbxc-44, fbxc-50, fbxc-54,
fbxl-2, fbxl-3, fcd-2, fce-2, fcho-1, fdx-2, fem-1, fem-2, fem-3, fib-1, fic-1, figl-1, fil-1, fip-1, fipp-1, fipr-17, fipr-22, fitm-2, fkb-1, fkb-2, fkb-6, fkb-7, fkh-7, flap-1, flcn-1,
fld-1, fli-1, flp-23, flwr-1, fmo-5, fncm-1, fnta-1, fntb-1, fog-1, frg-1, frm-1, frm-10, frpr-14, ftt-2, fubl-1, fubl-2, fubl-3, fum-1, fust-1, fzy-1, gad-1, gap-3, garr-1, gars-1, gas-1,
gbas-1, gbh-1, gcc-1, gck-1, gck-2, gcl-1, gclm-1, gcn-1, gcn-2, gcna-1, gcp-2.1, gcsh-2, gcst-1, gcy-28, gcy-33, gcy-35, gdh-1, gdi-1, gei-14, gei-17, gei-4, gei-6, gen-1, gex-2, gex-3,
gex-4, gex-5, gfat-1, gfat-2, gfi-3, gfl-1, gfm-1, gfrl-1, ggtb-1, gid-1, gid-7, gid-8, git-1, gkow-1, glam-1, glb-1, glb-14, gld-2, gld-3, gldi-1, gldi-2, gldi-4, gldi-5, gldi-8, gldr-2,
glel-1, glh-2, glh-4, glit-1, gln-5, gln-6, glo-4, glp-1, glp-4, glr-6, glrx-10, gly-13, gly-20, gly-5, gly-7, gly-8, gly-9, gmeb-1, gmn-1, gmpr-1, gmps-1, gna-1, gob-1, golg-2, golg-4,
golg-5, gon-14, gon-4, gop-1, got-2.2, gpa-7, gpa-9, gpap-1, gpb-2, gpc-2, gpcp-1, gpd-1, gpd-4, gphr-1, gpi-1, gpr-1, gpr-158, gpr-2, gras-1, grif-1, grk-1, grk-2, grld-1, grp-1, grwd-1,
gsa-1, gskl-1, gsox-1, gsp-2, gsr-1, gss-1, gst-19, gst-20, gst-24, gst-27, gst-30, gst-43, gst-5, gst-7, gtbp-1, gtf-2E2, gtsf-1, gut-2, gyf-1, gyg-2, H01A20.3, H03A11.12, H04D03.5, H05C05.1, H05C05.4,
H05L14.2, H06A10.3, H06A10.t1, H06I04.11, H06I04.13, H06I04.3, H06I04.8, H06I04.9, H08J11.11, H08J11.13, H08J11.t3, H08J11.t4, H08J11.t5, H09I01.2, H10E21.1, H13N06.10, H13N06.9, H14A12.3, H14A12.8, H14E04.2, H18N23.2, H20J04.6, H27M09.5, H27M09.6, H28G03.9,
H30A04.8, H35B03.2, H35N09.2, H35N09.3, H35N09.t1, H35N09.t2, H36N01.1, H36N01.4, H37A05.6, H38K22.8, H40L08.1, H41C03.3, hach-1, hadb-1, haf-2, haf-3, haf-6, haf-7, haps-1, har-1, hars-1, hasp-1, hat-1, hcf-1, hcp-1,
hcp-2, hcp-3, hcp-4, hcp-6, hda-1, hda-11, hda-6, hecd-1, hecw-1, hel-1, herd-1, hex-3, hgap-1, hgap-2, hgo-1, hgrs-1, hif-1, hil-2, hil-4, hil-7, him-1, him-10, him-17, him-19, him-6,
hinf-1, hint-3, hip-1, hira-1, his-1, his-24, his-3, his-31, his-32, his-35, his-37, his-4, his-41, his-5, his-59, his-6, his-60, his-61, his-62, his-66, his-67, his-68, his-72, hlh-11, hlh-30,
hmg-1.1, hmg-1.2, hmg-11, hmg-12, hmg-20, hmg-3, hmg-4, hmg-6, hmgr-1, hmgs-1, hop-1, hphd-1, hpo-10, hpo-11, hpo-12, hpo-18, hpo-2, hpo-29, hpo-32, hpo-35, hpo-40, hpo-8, hpo-9, hpr-17, hpr-9,
hrde-1, hrde-4, hrg-1, hrpa-1, hrpf-1, hrpf-2, hrpk-1, hrpl-1, hrpr-1, hrpu-1, hrpu-2, hsb-1, hsd-2, hsf-2, hsp-1, hsp-110, hsp-16.2, hsp-16.41, hsp-3, hsp-4, hsp-6, hsp-60, hsp-90, hsr-9, hst-1,
hst-2, hst-6, htz-1, hum-2, hum-5, hus-1, hut-1, hxk-1, hxk-2, hxk-3, hyl-2, hyls-1, iars-1, icd-1, icd-2, icl-1, icln-1, icp-1, idh-1, idh-2, idha-1, idhb-1, idhg-1, ifbp-1, ife-2,
ife-3, ife-4, ife-5, ifet-1, iff-1, iff-2, iffb-1, ifg-1, ift-139, ift-43, ift-81, ify-1, ikke-1, ile-1, ile-2, ilkp-1, ima-1, ima-2, ima-3, imb-1, imb-2, imb-3, immp-1, immt-1, imp-2,
imp-3, impt-1, inf-1, ing-3, ins-39, intk-1, ints-1, ints-11, ints-2, ints-3, ints-4, ints-5, ints-6, ints-8, ints-9, inx-13, inx-22, ipgm-1, ipla-1, ipla-2, ipla-6, ippk-1, ire-1, irg-2, irk-3,
iscu-1, islo-1, isp-1, istr-1, isw-1, isy-1, itsn-1, ivns-1, ivph-3, JC8.17, JC8.7, jhdm-1, jmjc-1, jmjd-1.2, jmjd-4, jnk-1, jph-1, jtr-1, jun-1, K01A11.3, K01A11.8, K01A12.9, K01A12.t2, K01A12.t4, K01A12.t5,
K01A2.10, K01C8.11, K01C8.2, K01D12.18, K01G5.10, K01G5.11, K02A11.11, K02A11.12, K02A4.4, K02A4.9, K02A4.t1, K02A6.3, K02B12.11, K02B12.t1, K02B9.6, K02B9.9, K02C4.2, K02C4.7, K02C4.8, K02D10.4, K02D10.8, K02D7.8, K02D7.t1, K02E2.11, K02E2.12,
K02E2.6, K02E7.10, K02E7.12, K02F2.11, K02F2.5, K02F2.8, K02F3.2, K02F6.7, K02G10.14, K02G10.9, K02H11.9, K03B8.18, K03B8.t1, K03H1.19, K03H1.7, K04A8.t2, K04A8.t3, K04B12.2, K04B12.8, K04C1.2, K04C1.5, K04C2.10, K04C2.11, K04C2.2, K04C2.8,
K04C2.9, K04C2.t1, K04C2.t2, K04C2.t3, K04D7.17, K04F10.1, K04F10.3, K04F10.7, K04G2.15, K04G2.7, K04G7.1, K05C4.2, K05C4.4, K05C4.7, K05C4.8, K05F1.6, K05G3.6, K05G3.t1, K06A4.13, K06A4.t1, K06A5.3, K06G5.6, K06H7.2, K06H7.7, K07A1.10,
K07A1.13, K07A1.15, K07A1.19, K07A1.3, K07A1.t1, K07A9.5, K07B1.7, K07C10.5, K07C10.6, K07C10.t1, K07C11.11, K07C5.11, K07C5.13, K07C5.2, K07C5.3, K07D4.1, K07D4.2, K07E3.1, K07E3.4, K07E8.13, K07E8.7, K07H8.14, K07H8.9, K08A2.14, K08B12.3,
K08B12.4, K08B12.6, K08D10.13, K08D12.3, K08E5.10, K08E7.11, K08E7.t1, K08F11.6, K08F11.7, K08F4.14, K08F4.3, K08F9.4, K08H10.11, K08H2.t1, K09A11.t1, K09A9.9, K09B11.12, K09C4.10, K09C8.11, K09C8.t1, K09D9.12, K09E3.2, K09E9.3, K09F6.10, K09F6.13,
K09G1.1, K09H11.16, K09H11.9, K09H9.5, K09H9.8, K10B2.4, K10B3.5, K10C3.10, K10D2.5, K10D6.17, K10H10.11, K10H10.14, K11C4.6, K11D12.13, K11D2.4, K11D9.7, K11E4.10, K11E4.11, K11E4.7, K11E4.9, K11E4.t1, K11E4.t2, K11E4.t3, K11E4.t4, K11E4.t5,
K11E4.t6, K11H12.12, K11H12.13, K11H12.8, K11H12.t1, K11H3.11, K11H3.9, K11H3.t2, K12C11.1, K12H4.11, K12H4.5, K12H6.6, kars-1, kbp-1, kbp-3, kbp-4, kbp-5, kbrl-1, kcmf-1, kel-1, kel-3, kgb-1, kin-1, kin-10, kin-14,
kin-29, kin-3, kin-35, kin-4, klc-1, kle-2, klp-10, klp-11, klp-13, klp-15, klp-16, klp-18, klp-19, klp-7, knl-1, knl-2, knl-3, krr-1, ksr-2, kup-1, kvs-3, kxd-1, lact-9, larp-1, larp-5,
lars-1, latd-1, lbp-4, lbp-9, lcmt-1, ldh-1, ldp-1, lea-1, lec-1, lec-12, lec-4, lelo-1, lelo-4, lem-2, lem-3, lem-4, lep-2, let-391, let-418, let-49, let-504, let-607, let-630, let-70, let-711,
let-716, let-721, let-754, let-858, let-92, let-99, letm-1, lev-9, lex-1, lgc-25, lgg-1, lgg-2, lgg-3, lhgd-1, lhpp-1, lias-1, lid-1, lido-13, lido-7, lig-1, lig-4, lim-8, lim-9, lin-12, lin-13,
lin-14, lin-15B, lin-23, lin-25, lin-28, lin-3, lin-35, lin-36, lin-38, lin-40, lin-44, lin-45, lin-46, lin-49, lin-5, lin-52, lin-53, lin-54, lin-59, lin-61, lin-66, lin-7, lin-9, linc-105, linc-108,
linc-118, linc-131, linc-143, linc-153, linc-18, linc-2, linc-22, linc-27, linc-33, linc-35, linc-4, linc-44, linc-54, linc-60, linc-73, linc-76, linc-78, linc-8, linc-81, linc-82, linc-84, linc-91, linc-92, lip-1, lipl-7,
lipt-1, lir-2, lir-3, lis-1, lit-1, LLC1.120, lmd-2, lmp-1, lmtr-3, lnp-1, lonp-1, lotr-1, lpd-2, lpd-3, lpd-5, lpd-6, lpd-7, lpd-9, lrg-1, lrk-1, lron-10, lron-8, lrpr-1, lsd-1, lsm-1,
lsm-3, lsm-4, lsm-5, lsm-6, lsm-7, lst-1, lst-4, lst-5, lst-6, lsy-12, lsy-13, lsy-2, lsy-22, ltah-1.1, ltd-1, luc-7L3, M01E10.5, M01E10.t1, M01E10.t2, M01E5.4, M01E5.t1, M01F1.4, M01F1.9, M01G5.1, M01H9.3,
M01H9.6, M02B7.2, M02D8.3, M02E1.1, M02F4.t1, M02F4.t2, M03A1.11, M03A1.12, M03A1.t1, M03A1.t2, M03C11.3, M03D4.78, M04B2.11, M04B2.12, M04B2.4, M04F3.2, M04F3.4, M04F3.5, M106.6, M106.8, M110.3, M117.11, M117.12, M117.3, M142.5,
M163.11, M163.12, M163.13, M163.15, M163.19, M163.20, M163.t2, M18.6, M28.13, M57.1, M57.t1, M7.15, M70.5, M88.10, maa-1, mab-20, madd-3, madf-10, madf-11, madf-2, madf-8, madf-9, maea-1, mafr-1, mag-1,
mage-1, magu-1, mai-2, mak-2, malt-1, mam-2, manf-1, mans-1, mans-3, mans-4, maph-1.1, maph-1.2, maph-1.3, marb-1, marc-6, mars-1, mask-1, mat-1, math-1, math-33, mau-2, mbd-2, mbf-1, mbk-1, mbk-2,
mboa-6, mboa-7, mbtr-1, mca-3, mccc-1, mcd-1, mce-1, mcm-10, mcm-2, mcm-3, mcm-3AP, mcm-4, mcm-5, mcm-6, mcm-7, mcrs-1, mct-6, mcu-1, mdf-1, mdf-2, mdh-1, mdh-2, mdl-1, mdt-1.2, mdt-18,
mdt-19, mdt-22, mdt-26, mdt-6, mdt-9, mec-6, mecr-1, meg-3, mei-1, mei-2, meic-1, mekk-3, mel-26, mel-28, mel-32, mel-46, melo-1, melo-2, memb-1, memb-2, memi-1, memi-2, memi-3, men-1, mep-1,
mes-2, mes-4, mes-6, mesp-1, met-1, metl-1, metl-17, metl-2, metl-6, metl-9, metr-1, mett-10, mev-1, mex-1, mex-3, mex-5, mex-6, mfap-1, mff-2, mfsd-13.1, mfsd-8.1, mgrn-1, mib-1, mics-1, micu-1,
micu-3, mif-1, mif-3, mif-4, mig-21, mig-22, mig-38, mig-5, miga-1, mip-1, mir-1831, mir-1832.2, mir-2207, mir-2213, mir-2214, mir-2216, mir-2218.1, mir-2218.2, mir-228, mir-229, mir-241, mir-250, mir-253, mir-35, mir-353,
mir-354, mir-36, mir-37, mir-38, mir-39, mir-40, mir-41, mir-47, mir-4929, mir-4932, mir-4934, mir-4936, mir-51, mir-52, mir-53, mir-54, mir-55, mir-5549, mir-5595, mir-56, mir-61, mir-64, mir-65, mir-66, mir-79,
mir-80, mir-8186.2, mir-8201, mir-8209, mir-90, miro-1, mis-12, misc-1, mix-1, miz-1, mlc-5, mlcd-1, mlh-1, mma-1, mmab-1, mmad-1, mmcm-1, mnat-1, mnk-1, moa-2, moag-4, mob-3, mob-4, moc-3, mocs-1,
mog-1, mog-3, mog-4, mog-5, mog-7, mogs-1, mom-1, mop-25.3, mpdu-1, mppa-1, mppb-1, mppe-1, mpst-1, mpz-3, mpz-5, mrck-1, mre-11, mrg-1, mrp-2, mrp-4, mrp-5, mrpl-1, mrpl-11, mrpl-12, mrpl-15,
mrpl-16, mrpl-17, mrpl-18, mrpl-19, mrpl-2, mrpl-20, mrpl-23, mrpl-28, mrpl-32, mrpl-34, mrpl-35, mrpl-36, mrpl-37, mrpl-38, mrpl-39, mrpl-40, mrpl-44, mrpl-45, mrpl-47, mrpl-49, mrpl-51, mrpl-55, mrpl-58, mrpl-9, mrpr-1,
mrps-10, mrps-12, mrps-15, mrps-16, mrps-17, mrps-18A, mrps-18B, mrps-18C, mrps-21, mrps-23, mrps-24, mrps-25, mrps-28, mrps-31, mrps-34, mrps-35, mrps-6, mrps-7, mrps-9, mrrf-1, mrt-2, msh-2, msh-5, mstr-1, mtch-1,
mtcu-2, mter-4, mtg-1, mtm-10, mtm-3, mtm-5, mtm-9, mtpn-1, mtr-4, mtrf-1L, mtrr-1, mtss-1, mtx-1, mus-101, mus-81, mut-15, mut-16, mut-7, mvb-12, mxl-2, myrf-1, myrf-2, mys-1, mys-4, mzt-1,
nac-3, nap-1, nape-1, nape-2, nars-1, nas-10, nas-36, nasp-1, nasp-2, natb-1, natc-1, nath-10, nbet-1, ncap-1, ncbp-1, ncbp-2, ncl-1, ncs-2, ndab-1, ndab-2, ndc-80, ndk-1, ndua-1, ndua-13, ndua-2,
ndua-5, ndua-7, ndua-8, ndub-11, ndub-3, ndub-5, ndub-6, ndub-7, ndub-8, nduc-2, nduf-11, nduf-2.2, nduf-6, nduf-7, nduf-9, ndus-8, nduv-2, nduv-3, ndx-6, ned-8, nefr-1, nemp-1, nep-26, nfi-1, nfki-1,
nfm-1, nfx-1, nfya-1, nfyc-1, ngat-1, nhl-2, nhl-3, nhr-101, nhr-104, nhr-105, nhr-119, nhr-12, nhr-132, nhr-133, nhr-135, nhr-142, nhr-151, nhr-156, nhr-182, nhr-191, nhr-228, nhr-237, nhr-255, nhr-256, nhr-3,
nhr-32, nhr-34, nhr-35, nhr-47, nhr-48, nhr-49, nhr-50, nhr-56, nhr-57, nhr-58, nhr-66, nhr-68, nhr-69, nhr-78, nhr-80, nhr-85, nhr-86, nhr-87, nhx-5, nhx-8, nifk-1, nipi-3, nit-1, nkat-3, nkcc-1,
nlp-4, nmad-1, nmat-2, nmt-1, nobh-1, noca-1, nog-1, nol-10, nol-14, nol-16, nol-53, nol-56, nol-58, nol-6, nola-3, nono-1, nonu-1, nop-1, nos-2, nos-3, nosr-1, npp-1, npp-10, npp-11, npp-12,
npp-13, npp-14, npp-15, npp-16, npp-18, npp-19, npp-2, npp-20, npp-21, npp-22, npp-23, npp-24, npp-25, npp-27, npp-3, npp-5, npp-6, npp-7, npp-8, npp-9, npr-23, npr-30, nprt-1, nra-2, nra-4,
nrd-1, nrde-2, nrde-3, nrde-4, nrsn-1, nse-1, nse-4, nsf-1, nspc-17, nspf-1, nsph-1.2, nssp-71, nst-1, nstp-10, nstp-4, nstp-5, nsun-1, nsun-5, nta-1, ntl-11, ntl-2.1, ntl-2.2, ntl-4, nuaf-1, nuaf-7,
nubp-1, nucb-1, nucl-1, nud-1, num-1, nuo-1, nuo-2, nuo-3, nuo-6, nurf-1, nxf-1, nxt-1, nyn-2, oaz-1, ocrl-1, odc-1, odr-4, oef-1, oga-1, ogt-1, old-1, oma-1, oma-2, ooc-3, ooc-5,
orc-1, orc-3, orc-4, orc-5, osgn-1, osta-3, ostb-1, ostd-1, ostf-4, otub-1, otub-2, oxi-1, oxy-5, paa-1, pab-1, pabp-2, pafo-1, pak-2, pal-1, pals-22, pals-27, pan-1, panl-2, panl-3, pap-1,
paqr-1, paqr-2, par-1, par-2, par-3, par-5, parp-1, pars-1, pars-2, pas-1, pas-2, pas-3, pas-4, pas-5, pas-6, pas-7, pash-1, pat-4, pat-6, patr-1, pbrm-1, pbs-1, pbs-2, pbs-3, pbs-4,
pbs-6, pbs-7, pcaf-1, pcca-1, pcf-11, pch-2, pck-1, pck-2, pcm-1, pcmd-1, pcn-1, pcrg-1, pcs-1, pcyt-2.1, pde-12, pde-2, pde-6, pdhb-1, pdhk-2, pdi-1, pdi-2, pdi-3, pdi-6, pdl-1, pdp-1,
pdr-1, pdtf-1, pelo-1, pen-2, penr-1, perm-1, perm-3, perm-5, pes-5, pes-9, pfd-1, pfd-3, pfd-4, pfd-5, pfd-6, pfkb-1.1, pfn-2, pfs-2, pgam-5, pges-2, pghm-1, pgk-1, pgl-3, pgm-1, phaf-1,
phb-1, phb-2, phdh-1, phf-10, phf-14, phf-15, phf-34, phip-1, phka-1, phm-2, pho-11, picd-1, pid-3, pid-5, pie-1, pif-1, pifk-1A, pifk-1B, pig-1, piga-1, pigb-1, pigm-1, pign-1, piit-1, pik-1,
pinn-1, pir-1, pir-2, pis-1, pisy-1, pix-1, pkc-3, pkg-2, pkhm-2, plc-4, pld-1, plin-1, plk-1, plk-2, plk-3, plp-1, plp-2, plrg-1, pmlr-1, pmp-3, pms-2, pmt-1, pnn-1, pnpt-1, pola-1,
pold-1, pold-2, pole-1, pole-4, polh-1, polk-1, polq-1, pop-1, popl-1, popl-7, pos-1, pot-1, ppcd-1, ppfr-1, ppfr-2, ppfr-4, ppgn-1, pph-4.1, pph-4.2, pph-5, ppk-1, ppk-3, ppm-1.A, ppm-1.D, ppm-1.G,
ppm-1.H, ppm-2, pptr-1, pptr-2, pqbp-1.1, pqbp-1.2, pqn-20, pqn-21, pqn-27, pqn-39, pqn-41, pqn-48, pqn-51, pqn-53, pqn-59, pqn-68, pqn-70, pqn-71, pqn-80, pqn-87, praf-3, prcc-1, prdh-1, prdx-2, prel-1,
prel-3, pri-1, pri-2, prmt-1, prmt-9, pro-1, prom-1, prp-17, prp-18, prp-19, prp-21, prp-31, prp-4, prp-40, prp-6, prp-8, prp-9, prpf-4, prx-19, psf-1, psf-2, psf-3, psme-4, ptc-1, ptp-1,
ptp-2, ptp-3, ptpn-22, ptps-1, ptr-2, ptrn-1, puf-11, puf-12, puf-3, puf-5, puf-6, puf-7, puf-9, pus-1, pvf-1, pycr-4, pygl-1, pyp-1, qars-1, R01B10.2, R01B10.7, R01H2.8, R01H5.2, R01H5.t1, R02D3.8,
R02E12.t1, R02F2.1, R02F2.4, R02F2.7, R03E1.t1, R03E1.t2, R03E9.7, R03G5.6, R03G8.4, R03H10.6, R04A9.t1, R04D3.13, R04D3.3, R04D3.t2, R04D3.t3, R04D3.t5, R04E5.9, R04E5.t1, R04E5.t4, R04E5.t5, R04F11.2, R04F11.5, R04F11.t1, R05D3.3, R05D7.2,
R05F9.14, R05F9.9, R05G6.18, R05G6.4, R05G6.5, R05G9.1, R05G9.3, R05H11.2, R05H5.3, R06A10.4, R06C1.10, R06C1.4, R06C1.8, R06C7.2, R06F6.12, R06F6.13, R06F6.8, R07B5.11, R07E4.3, R07E4.5, R07E5.16, R07E5.17, R07E5.7, R07G3.14, R07H5.12,
R07H5.13, R07H5.16, R08D7.4, R08D7.8, R08E3.3, R09B3.6, R09E12.9, R107.5, R10D12.13, R10E11.10, R10E11.12, R10E11.9, R10E4.1, R11.t1, R11.t2, R11.t3, R119.1, R119.5, R11A5.6, R11A8.1, R11B5.11, R11B5.12, R11B5.t1, R11D1.2, R11E3.1,
R11F4.1, R11H6.2, R11H6.5, R12C12.13, R12C12.5, R12C12.6, R12C12.7, R12C12.8, R12E2.13, R12E2.17, R12E2.18, R13A5.16, R13A5.7, R13D11.4, R13G10.5, R144.16, R148.3, R148.4, R151.11, R151.12, R160.11, R166.10, R166.2, R186.3, R186.8,
R53.11, R53.4, R53.9, R74.11, R74.7, R74.8, rab-1, rab-11.1, rab-18, rab-3, rab-39, rab-5, rab-7, rab-8, rabi-1, rabn-5, rabx-5, rack-1, rad-23, rad-50, rad-51, rad-54.L, rad-54.L2, rad-8, rae-1,
ragc-1, ral-1, ran-1, ran-3, ran-4, ran-5, rbbp-5, rbc-2, rbd-1, rbf-1, rbg-1, rbg-2, rbg-3, rbm-12, rbm-25, rbm-28, rbm-3.1, rbm-3.2, rbm-39, rbm-42, rbm-5, rbm-7, rbmx-2, rbpl-1, rbr-2,
rbx-1, rbx-2, rcat-1, rcor-1, rcq-5, rde-1, rde-10, rde-12, rde-2, rde-3, rde-4, rde-8, rec-1, rec-8, rei-1, reps-1, rer-1, ret-1, rfc-1, rfc-2, rfc-4, rfgp-1, rfgp-2, rfl-1, rfp-1,
rft-2, rga-1, rga-2, rga-3, rga-4, rga-8, rgef-1, rgr-1, rgs-1, rgs-5, rgs-6, rha-1, rha-2, rheb-1, rhgf-3, rib-2, ribo-1, ric-19, ric-3, ric-8, rict-1, rif-1.1, rike-1, ril-1, ril-2
